Organism: Canis lupus familiaris
Source: Gene Ontology annotations
Aspect: molecular function
Evidence codes: IBA biological aspect of ancestor; IEA electronic annotation

Genes annotated directly (2):
- PAQR8 (progestin and adipoQ receptor family member 8): enables, IBA; IEA
- PAQR7 (progestin and adipoQ receptor family member 7): enables, IBA; IEA

Genes annotated directly: enables, IEA (11):
- ABHD2 (abhydrolase domain containing 2, acylglycerol lipase)
- RXRA (retinoid X receptor alpha)
- ESRRA (estrogen related receptor alpha)
- RXRG (retinoid X receptor gamma)
- PGR (progesterone receptor)
- ESRRB (estrogen related receptor beta)
- ESR1 (estrogen receptor 1)
- ESRRG (estrogen related receptor gamma)
- ESR2 (estrogen receptor 2)
- RXRB (retinoid X receptor beta)
- OR51E2 (olfactory receptor family 51 subfamily E member 2)

Further genes annotated to more specific terms (3):
GPER1, PDE3A, NR3C1

GO term: nuclear steroid receptor activity
A nuclear receptor activity regulated by steroid binding and modulating the transcription of specific gene sets transcribed by RNA polymerase II.
Identifier: GO:0003707
Parent terms: is a nuclear receptor activity
Child terms with annotated genes: nuclear glucocorticoid receptor activity (1); nuclear estrogen receptor activity (4)
